Organism: Homo sapiens
Source: miEAA, GO Annotations indirect mature

microRNAs (881):
hsa-let-7a-3p hsa-let-7a-5p hsa-let-7b-3p hsa-let-7b-5p hsa-let-7c-3p hsa-let-7c-5p hsa-let-7d-5p hsa-let-7e-5p hsa-let-7f-1-3p hsa-let-7f-2-3p hsa-let-7f-5p hsa-let-7g-5p hsa-let-7i-5p hsa-miR-1-3p hsa-miR-100-3p hsa-miR-101-3p hsa-miR-103a-2-5p hsa-miR-103a-3p hsa-miR-103b hsa-miR-106a-5p hsa-miR-106b-5p hsa-miR-107 hsa-miR-10a-5p hsa-miR-10b-5p hsa-miR-1178-5p
hsa-miR-1183 hsa-miR-1185-1-3p hsa-miR-1185-2-3p hsa-miR-1197 hsa-miR-1199-5p hsa-miR-1203 hsa-miR-1205 hsa-miR-1206 hsa-miR-1207-5p hsa-miR-1208 hsa-miR-1224-5p hsa-miR-1225-3p hsa-miR-122b-3p hsa-miR-1233-3p hsa-miR-1233-5p hsa-miR-1236-3p hsa-miR-1238-5p hsa-miR-124-3p hsa-miR-1249-5p hsa-miR-1253 hsa-miR-1255a hsa-miR-1255b-5p hsa-miR-1258 hsa-miR-125a-3p hsa-miR-125b-2-3p
hsa-miR-1260a hsa-miR-1260b hsa-miR-1267 hsa-miR-1269a hsa-miR-1269b hsa-miR-1272 hsa-miR-1273h-5p hsa-miR-1275 hsa-miR-1276 hsa-miR-1277-5p hsa-miR-128-3p hsa-miR-1281 hsa-miR-1285-3p hsa-miR-1286 hsa-miR-1287-5p hsa-miR-1288-3p hsa-miR-1289 hsa-miR-129-5p hsa-miR-1290 hsa-miR-1293 hsa-miR-1294 hsa-miR-1296-3p hsa-miR-1305 hsa-miR-1307-3p hsa-miR-130b-3p
hsa-miR-132-3p hsa-miR-1323 hsa-miR-1343-5p hsa-miR-135a-5p hsa-miR-135b-5p hsa-miR-137-3p hsa-miR-139-5p hsa-miR-140-5p hsa-miR-141-3p hsa-miR-143-3p hsa-miR-145-5p hsa-miR-1468-3p hsa-miR-146a-5p hsa-miR-1470 hsa-miR-147a hsa-miR-149-5p hsa-miR-150-5p hsa-miR-153-3p hsa-miR-154-3p hsa-miR-154-5p hsa-miR-155-5p hsa-miR-15a-5p hsa-miR-15b-5p hsa-miR-16-5p hsa-miR-17-5p
hsa-miR-181a-2-3p hsa-miR-181a-5p hsa-miR-181b-5p hsa-miR-181d-3p hsa-miR-182-5p hsa-miR-1827 hsa-miR-183-3p hsa-miR-183-5p hsa-miR-186-3p hsa-miR-186-5p hsa-miR-188-3p hsa-miR-18a-3p hsa-miR-18a-5p hsa-miR-18b-5p hsa-miR-1908-5p hsa-miR-1909-3p hsa-miR-190a-3p hsa-miR-191-5p hsa-miR-1910-3p hsa-miR-1910-5p hsa-miR-1911-5p hsa-miR-1913 hsa-miR-1914-5p hsa-miR-192-3p hsa-miR-192-5p
hsa-miR-193a-3p hsa-miR-193b-3p hsa-miR-194-3p hsa-miR-195-5p hsa-miR-196a-3p hsa-miR-196a-5p hsa-miR-1972 hsa-miR-1976 hsa-miR-198 hsa-miR-199a-3p hsa-miR-199a-5p hsa-miR-199b-5p hsa-miR-19a-3p hsa-miR-19b-3p hsa-miR-200a-3p hsa-miR-200b-3p hsa-miR-200c-3p hsa-miR-202-3p hsa-miR-204-5p hsa-miR-206 hsa-miR-208a-5p hsa-miR-208b-5p hsa-miR-20a-5p hsa-miR-20b-5p hsa-miR-21-3p
hsa-miR-21-5p hsa-miR-210-3p hsa-miR-211-5p hsa-miR-2113 hsa-miR-2114-3p hsa-miR-2115-5p hsa-miR-214-3p hsa-miR-215-5p hsa-miR-218-5p hsa-miR-219a-2-3p hsa-miR-219b-3p hsa-miR-221-3p hsa-miR-221-5p hsa-miR-223-3p hsa-miR-223-5p hsa-miR-224-3p hsa-miR-224-5p hsa-miR-2276-3p hsa-miR-2278 hsa-miR-23a-3p hsa-miR-23b-3p hsa-miR-24-3p hsa-miR-2467-3p hsa-miR-25-3p hsa-miR-2682-3p
hsa-miR-26a-5p hsa-miR-26b-5p hsa-miR-27a-3p hsa-miR-27b-3p hsa-miR-28-3p hsa-miR-2861 hsa-miR-2909 hsa-miR-296-3p hsa-miR-296-5p hsa-miR-297 hsa-miR-29a-3p hsa-miR-29b-3p hsa-miR-29c-3p hsa-miR-301a-5p hsa-miR-301b-5p hsa-miR-302a-3p hsa-miR-302a-5p hsa-miR-302b-3p hsa-miR-302c-3p hsa-miR-302d-3p hsa-miR-302e hsa-miR-3065-3p hsa-miR-30a-5p hsa-miR-30b-3p hsa-miR-30b-5p
hsa-miR-30c-1-3p hsa-miR-30c-2-3p hsa-miR-30c-5p hsa-miR-30d-5p hsa-miR-30e-5p hsa-miR-31-5p hsa-miR-3120-3p hsa-miR-3120-5p hsa-miR-3121-5p hsa-miR-3125 hsa-miR-3126-5p hsa-miR-3129-3p hsa-miR-3135b hsa-miR-3140-5p hsa-miR-3141 hsa-miR-3144-3p hsa-miR-3148 hsa-miR-3150b-3p hsa-miR-3153 hsa-miR-3156-3p hsa-miR-3157-5p hsa-miR-3158-5p hsa-miR-3162-3p hsa-miR-3165 hsa-miR-3167
hsa-miR-3173-3p hsa-miR-3175 hsa-miR-3177-5p hsa-miR-3179 hsa-miR-3183 hsa-miR-3184-3p hsa-miR-3185 hsa-miR-3187-3p hsa-miR-3187-5p hsa-miR-3190-3p hsa-miR-3190-5p hsa-miR-3191-5p hsa-miR-3192-5p hsa-miR-3198 hsa-miR-3199 hsa-miR-32-5p hsa-miR-3202 hsa-miR-320a-3p hsa-miR-323a-3p hsa-miR-323a-5p hsa-miR-324-3p hsa-miR-324-5p hsa-miR-329-3p hsa-miR-330-5p hsa-miR-335-5p
hsa-miR-338-3p hsa-miR-339-5p hsa-miR-33a-3p hsa-miR-33a-5p hsa-miR-340-3p hsa-miR-340-5p hsa-miR-342-3p hsa-miR-342-5p hsa-miR-345-3p hsa-miR-346 hsa-miR-34a-3p hsa-miR-34a-5p hsa-miR-34b-3p hsa-miR-34c-5p hsa-miR-3606-3p hsa-miR-3609 hsa-miR-3611 hsa-miR-3612 hsa-miR-3613-3p hsa-miR-362-3p hsa-miR-3620-3p hsa-miR-363-3p hsa-miR-363-5p hsa-miR-3648 hsa-miR-365a-3p
hsa-miR-365a-5p hsa-miR-365b-5p hsa-miR-3661 hsa-miR-3662 hsa-miR-3663-3p hsa-miR-3663-5p hsa-miR-3664-3p hsa-miR-3664-5p hsa-miR-367-3p hsa-miR-367-5p hsa-miR-3672 hsa-miR-3680-5p hsa-miR-3681-5p hsa-miR-3688-3p hsa-miR-3689a-3p hsa-miR-3689b-3p hsa-miR-3689c hsa-miR-3689d hsa-miR-369-3p hsa-miR-3691-5p hsa-miR-371a-5p hsa-miR-371b-5p hsa-miR-372-3p hsa-miR-372-5p hsa-miR-373-3p
hsa-miR-373-5p hsa-miR-374a-5p hsa-miR-374b-5p hsa-miR-375-3p hsa-miR-376a-3p hsa-miR-376b-3p hsa-miR-376c-3p hsa-miR-377-3p hsa-miR-378a-5p hsa-miR-3916 hsa-miR-3919 hsa-miR-3924 hsa-miR-3925-3p hsa-miR-3926 hsa-miR-3929 hsa-miR-3934-5p hsa-miR-3938 hsa-miR-3941 hsa-miR-3960 hsa-miR-3973 hsa-miR-410-3p hsa-miR-412-3p hsa-miR-421 hsa-miR-423-5p hsa-miR-424-5p
hsa-miR-4252 hsa-miR-4256 hsa-miR-4267 hsa-miR-4270 hsa-miR-4271 hsa-miR-4278 hsa-miR-4279 hsa-miR-4282 hsa-miR-4284 hsa-miR-4287 hsa-miR-4288 hsa-miR-429 hsa-miR-4290 hsa-miR-4294 hsa-miR-4300 hsa-miR-4301 hsa-miR-4303 hsa-miR-4307 hsa-miR-4309 hsa-miR-431-5p hsa-miR-4310 hsa-miR-4311 hsa-miR-4316 hsa-miR-4328 hsa-miR-4330
hsa-miR-4421 hsa-miR-4422 hsa-miR-4423-5p hsa-miR-4427 hsa-miR-4428 hsa-miR-4432 hsa-miR-4433a-3p hsa-miR-4433b-3p hsa-miR-4435 hsa-miR-4436b-3p hsa-miR-4441 hsa-miR-4443 hsa-miR-4447 hsa-miR-4452 hsa-miR-4453 hsa-miR-4457 hsa-miR-4458 hsa-miR-4462 hsa-miR-4463 hsa-miR-4467 hsa-miR-4469 hsa-miR-4472 hsa-miR-4476 hsa-miR-4477a hsa-miR-4478
hsa-miR-448 hsa-miR-4480 hsa-miR-4481 hsa-miR-4483 hsa-miR-4485-5p hsa-miR-4486 hsa-miR-4487 hsa-miR-4490 hsa-miR-4494 hsa-miR-449a hsa-miR-449b-5p hsa-miR-4500 hsa-miR-4515 hsa-miR-451b hsa-miR-452-3p hsa-miR-4522 hsa-miR-4524a-3p hsa-miR-4524a-5p hsa-miR-4524b-3p hsa-miR-4524b-5p hsa-miR-4525 hsa-miR-4529-3p hsa-miR-4529-5p hsa-miR-4533 hsa-miR-4538
hsa-miR-455-3p hsa-miR-4632-5p hsa-miR-4633-3p hsa-miR-4635 hsa-miR-4638-5p hsa-miR-4643 hsa-miR-4649-3p hsa-miR-4649-5p hsa-miR-4651 hsa-miR-4659a-3p hsa-miR-4659b-3p hsa-miR-466 hsa-miR-4664-5p hsa-miR-4665-5p hsa-miR-4667-3p hsa-miR-4668-5p hsa-miR-4670-3p hsa-miR-4671-5p hsa-miR-4672 hsa-miR-4677-3p hsa-miR-4680-3p hsa-miR-4684-5p hsa-miR-4685-3p hsa-miR-4685-5p hsa-miR-4688
hsa-miR-4689 hsa-miR-4690-5p hsa-miR-4694-3p hsa-miR-4696 hsa-miR-4698 hsa-miR-4699-5p hsa-miR-4701-5p hsa-miR-4705 hsa-miR-4707-3p hsa-miR-4707-5p hsa-miR-4709-3p hsa-miR-4710 hsa-miR-4712-5p hsa-miR-4713-5p hsa-miR-4716-5p hsa-miR-4719 hsa-miR-4722-3p hsa-miR-4722-5p hsa-miR-4723-3p hsa-miR-4723-5p hsa-miR-4727-5p hsa-miR-4731-3p hsa-miR-4732-5p hsa-miR-4733-3p hsa-miR-4735-3p
hsa-miR-4736 hsa-miR-4738-3p hsa-miR-4740-3p hsa-miR-4740-5p hsa-miR-4742-3p hsa-miR-4744 hsa-miR-4745-5p hsa-miR-4747-5p hsa-miR-4750-3p hsa-miR-4755-3p hsa-miR-4755-5p hsa-miR-4756-3p hsa-miR-4758-5p hsa-miR-4762-3p hsa-miR-4763-3p hsa-miR-4768-3p hsa-miR-4768-5p hsa-miR-4770 hsa-miR-4772-3p hsa-miR-4775 hsa-miR-4777-3p hsa-miR-4779 hsa-miR-4780 hsa-miR-4784 hsa-miR-4786-5p
hsa-miR-4787-5p hsa-miR-4789-3p hsa-miR-4789-5p hsa-miR-4790-3p hsa-miR-4793-3p hsa-miR-4793-5p hsa-miR-4796-3p hsa-miR-4797-5p hsa-miR-4798-3p hsa-miR-4801 hsa-miR-485-5p hsa-miR-486-3p hsa-miR-487b-3p hsa-miR-488-3p hsa-miR-495-3p hsa-miR-496 hsa-miR-497-3p hsa-miR-497-5p hsa-miR-498-5p hsa-miR-499b-5p hsa-miR-5001-3p hsa-miR-5003-3p hsa-miR-5004-3p hsa-miR-5006-3p hsa-miR-5007-3p
hsa-miR-5007-5p hsa-miR-5008-3p hsa-miR-5009-5p hsa-miR-500b-3p hsa-miR-501-3p hsa-miR-5010-3p hsa-miR-5010-5p hsa-miR-5011-5p hsa-miR-502-3p hsa-miR-502-5p hsa-miR-503-5p hsa-miR-505-5p hsa-miR-508-3p hsa-miR-508-5p hsa-miR-5091 hsa-miR-510-3p hsa-miR-511-3p hsa-miR-512-3p hsa-miR-513a-3p hsa-miR-513a-5p hsa-miR-513b-5p hsa-miR-513c-3p hsa-miR-516a-3p hsa-miR-516b-3p hsa-miR-5186
hsa-miR-5187-3p hsa-miR-5189-5p hsa-miR-5193 hsa-miR-5196-3p hsa-miR-5196-5p hsa-miR-5197-3p hsa-miR-519a-3p hsa-miR-519b-3p hsa-miR-519c-3p hsa-miR-519d-3p hsa-miR-520a-3p hsa-miR-520a-5p hsa-miR-520b-3p hsa-miR-520c-3p hsa-miR-520d-3p hsa-miR-520e-3p hsa-miR-520g-3p hsa-miR-520h hsa-miR-522-3p hsa-miR-524-5p hsa-miR-525-5p hsa-miR-526b-3p hsa-miR-526b-5p hsa-miR-532-3p hsa-miR-539-5p
hsa-miR-544a hsa-miR-545-3p hsa-miR-548aa hsa-miR-548ac hsa-miR-548ag hsa-miR-548ah-5p hsa-miR-548ai hsa-miR-548ao-5p hsa-miR-548ap-3p hsa-miR-548as-3p hsa-miR-548au-3p hsa-miR-548av-3p hsa-miR-548ax hsa-miR-548ba hsa-miR-548bb-3p hsa-miR-548c-3p hsa-miR-548d-3p hsa-miR-548e-5p hsa-miR-548g-3p hsa-miR-548h-3p hsa-miR-548l hsa-miR-548m hsa-miR-548o-3p hsa-miR-548p hsa-miR-548s
hsa-miR-548t-3p hsa-miR-548u hsa-miR-548z hsa-miR-551b-5p hsa-miR-5571-5p hsa-miR-558 hsa-miR-5582-5p hsa-miR-5583-3p hsa-miR-5583-5p hsa-miR-5584-5p hsa-miR-5585-5p hsa-miR-5586-3p hsa-miR-5587-3p hsa-miR-5591-5p hsa-miR-562 hsa-miR-567 hsa-miR-5680 hsa-miR-5688 hsa-miR-5692b hsa-miR-5692c hsa-miR-5695 hsa-miR-5697 hsa-miR-5698 hsa-miR-5699-3p hsa-miR-570-3p
hsa-miR-570-5p hsa-miR-5702 hsa-miR-573 hsa-miR-574-5p hsa-miR-578 hsa-miR-580-3p hsa-miR-583 hsa-miR-586 hsa-miR-588 hsa-miR-590-3p hsa-miR-593-3p hsa-miR-597-5p hsa-miR-603 hsa-miR-605-3p hsa-miR-607 hsa-miR-6072 hsa-miR-6077 hsa-miR-608 hsa-miR-6080 hsa-miR-6083 hsa-miR-6085 hsa-miR-6088 hsa-miR-612 hsa-miR-6124 hsa-miR-6128
hsa-miR-613 hsa-miR-6131 hsa-miR-6132 hsa-miR-6134 hsa-miR-615-3p hsa-miR-616-3p hsa-miR-616-5p hsa-miR-624-3p hsa-miR-624-5p hsa-miR-625-5p hsa-miR-627-3p hsa-miR-628-5p hsa-miR-629-3p hsa-miR-629-5p hsa-miR-631 hsa-miR-632 hsa-miR-640 hsa-miR-642a-3p hsa-miR-642a-5p hsa-miR-642b-3p hsa-miR-642b-5p hsa-miR-646 hsa-miR-6499-3p hsa-miR-650 hsa-miR-6500-5p
hsa-miR-6501-3p hsa-miR-6501-5p hsa-miR-6505-5p hsa-miR-6508-5p hsa-miR-6509-3p hsa-miR-6509-5p hsa-miR-6510-3p hsa-miR-6510-5p hsa-miR-6511a-5p hsa-miR-6512-3p hsa-miR-6515-3p hsa-miR-6516-5p hsa-miR-653-3p hsa-miR-653-5p hsa-miR-655-5p hsa-miR-660-3p hsa-miR-661 hsa-miR-663a hsa-miR-664a-3p hsa-miR-6720-5p hsa-miR-6721-5p hsa-miR-6722-3p hsa-miR-6722-5p hsa-miR-6726-5p hsa-miR-6727-3p
hsa-miR-6729-5p hsa-miR-6731-3p hsa-miR-6731-5p hsa-miR-6732-3p hsa-miR-6733-5p hsa-miR-6735-5p hsa-miR-6737-3p hsa-miR-6737-5p hsa-miR-6738-3p hsa-miR-6739-5p hsa-miR-6742-5p hsa-miR-6743-5p hsa-miR-6745 hsa-miR-6747-3p hsa-miR-6747-5p hsa-miR-6748-5p hsa-miR-6749-3p hsa-miR-6751-3p hsa-miR-6751-5p hsa-miR-6752-5p hsa-miR-6753-5p hsa-miR-6754-3p hsa-miR-6754-5p hsa-miR-6756-5p hsa-miR-676-5p
hsa-miR-6760-5p hsa-miR-6762-5p hsa-miR-6763-3p hsa-miR-6766-5p hsa-miR-6768-3p hsa-miR-6769a-5p hsa-miR-6769b-3p hsa-miR-6769b-5p hsa-miR-6770-5p hsa-miR-6771-3p hsa-miR-6774-3p hsa-miR-6777-3p hsa-miR-6777-5p hsa-miR-6778-3p hsa-miR-6778-5p hsa-miR-6779-5p hsa-miR-6780a-3p hsa-miR-6780a-5p hsa-miR-6781-3p hsa-miR-6784-3p hsa-miR-6784-5p hsa-miR-6786-3p hsa-miR-6787-5p hsa-miR-6788-3p hsa-miR-6788-5p
hsa-miR-6789-5p hsa-miR-6790-3p hsa-miR-6791-3p hsa-miR-6797-5p hsa-miR-6799-5p hsa-miR-6800-3p hsa-miR-6800-5p hsa-miR-6803-5p hsa-miR-6804-5p hsa-miR-6807-5p hsa-miR-6808-5p hsa-miR-6812-5p hsa-miR-6813-5p hsa-miR-6817-3p hsa-miR-6818-3p hsa-miR-6818-5p hsa-miR-6819-3p hsa-miR-6819-5p hsa-miR-6821-3p hsa-miR-6823-3p hsa-miR-6824-5p hsa-miR-6825-5p hsa-miR-6827-3p hsa-miR-6827-5p hsa-miR-6828-5p
hsa-miR-6829-3p hsa-miR-6833-3p hsa-miR-6835-3p hsa-miR-6835-5p hsa-miR-6836-3p hsa-miR-6836-5p hsa-miR-6837-3p hsa-miR-6837-5p hsa-miR-6838-5p hsa-miR-6842-5p hsa-miR-6843-3p hsa-miR-6845-3p hsa-miR-6845-5p hsa-miR-6847-3p hsa-miR-6847-5p hsa-miR-6848-3p hsa-miR-6849-3p hsa-miR-6849-5p hsa-miR-6851-5p hsa-miR-6853-3p hsa-miR-6858-5p hsa-miR-6859-5p hsa-miR-6860 hsa-miR-6862-3p hsa-miR-6864-3p
hsa-miR-6865-3p hsa-miR-6867-3p hsa-miR-6867-5p hsa-miR-6868-3p hsa-miR-6869-3p hsa-miR-6869-5p hsa-miR-6870-3p hsa-miR-6870-5p hsa-miR-6873-3p hsa-miR-6873-5p hsa-miR-6874-5p hsa-miR-6875-3p hsa-miR-6875-5p hsa-miR-6876-5p hsa-miR-6877-3p hsa-miR-6878-5p hsa-miR-6879-5p hsa-miR-6880-5p hsa-miR-6881-3p hsa-miR-6884-5p hsa-miR-6888-3p hsa-miR-6889-5p hsa-miR-6891-3p hsa-miR-6891-5p hsa-miR-6893-5p
hsa-miR-6894-5p hsa-miR-6895-3p hsa-miR-7-1-3p hsa-miR-7-2-3p hsa-miR-7-5p hsa-miR-708-5p hsa-miR-7106-5p hsa-miR-7110-3p hsa-miR-7110-5p hsa-miR-7111-3p hsa-miR-7111-5p hsa-miR-7112-5p hsa-miR-7113-3p hsa-miR-7113-5p hsa-miR-7151-5p hsa-miR-7153-3p hsa-miR-7154-3p hsa-miR-7156-3p hsa-miR-7157-3p hsa-miR-7157-5p hsa-miR-7160-5p hsa-miR-7161-5p hsa-miR-7162-3p hsa-miR-7162-5p hsa-miR-744-3p
hsa-miR-744-5p hsa-miR-7515 hsa-miR-759 hsa-miR-764 hsa-miR-765 hsa-miR-766-3p hsa-miR-766-5p hsa-miR-769-5p hsa-miR-770-5p hsa-miR-7702 hsa-miR-7703 hsa-miR-7843-5p hsa-miR-7844-5p hsa-miR-7847-3p hsa-miR-7854-3p hsa-miR-7855-5p hsa-miR-8052 hsa-miR-8055 hsa-miR-8057 hsa-miR-8058 hsa-miR-8063 hsa-miR-8066 hsa-miR-8067 hsa-miR-8071 hsa-miR-8072
hsa-miR-8073 hsa-miR-8078 hsa-miR-8084 hsa-miR-8085 hsa-miR-8087 hsa-miR-8485 hsa-miR-873-3p hsa-miR-873-5p hsa-miR-874-5p hsa-miR-875-5p hsa-miR-876-5p hsa-miR-877-3p hsa-miR-885-5p hsa-miR-920 hsa-miR-922 hsa-miR-924 hsa-miR-92a-1-5p hsa-miR-92a-2-5p hsa-miR-92a-3p hsa-miR-92b-3p hsa-miR-93-3p hsa-miR-93-5p hsa-miR-935 hsa-miR-939-3p hsa-miR-939-5p
hsa-miR-940 hsa-miR-941 hsa-miR-9500 hsa-miR-96-5p hsa-miR-98-3p hsa-miR-98-5p

microRNA set: phospholipid binding (GO:0005543)
